Disease: ornithine translocase deficiency
Species: Caenorhabditis elegans
Database: Alliance of Genome Resources disease annotations
Description: An amino acid metabolic disorder that has material basis in deficiency of ornithine translocase resulting in the accumulation of ammonia in the blood.
Identifier: DOID:0050720
Synonyms: HHH; HHHS; HHH syndrome; hyperornithinemia-hyperammonemia-homocitrullinemia syndrome; hyperornithinemia-hyperammonemia-homocitrullinuria; hyperornithinemia-hyperammonemia-homocitrullinuria (HHH) syndrome
Parent terms: is a syndrome; is a Hyperammonemia; is a urea cycle disorder
Evidence codes: IEA electronic annotation

Associated genes (1):
- T10F2.2 (Mitochondrial ornithine transporter 1): implicated via orthology, IEA based on CG1628 (Dme), ORT1 (Sce), SLC25A15 (Hsa)
